# GHET1 (gastric carcinoma proliferation enhancing transcript 1)

Organism: Homo sapiens
Source: LncTarD

Positively regulated targets (5):
- VIM (vimentin): Esophagus squamous cell carcinoma, cell proliferation(+);cell invasion(+);epithelial to mesenchymal transition(+); PMID 28983895
- MYC (MYC proto-oncogene, bHLH transcription factor): Gastric cancer, RNA stability, cell proliferation(+); PMID 24397586
- CTNNB1 (catenin beta 1): Osteosarcoma, transcriptional regulation, cell proliferation(+);cell migration(+);cell invasion(+);epithelial to mesenchymal transition(+);apoptosis process(-);cancer progression(+); PMID 32319657
- CDH2 (cadherin 2): Esophagus squamous cell carcinoma, cell proliferation(+);cell invasion(+);epithelial to mesenchymal transition(+); PMID 28983895
- E2F6 (E2F transcription factor 6): Cervical cancer, cell growth(+);cell migration(+);epithelial to mesenchymal transition(+);AKT/mTOR signaling pathway(+);WNT/beta-catenin signaling pathway(+);cancer progression(; PMID 31682716

Negatively regulated targets (5):
- CDH1 (cadherin 1): Esophagus squamous cell carcinoma, cell proliferation(+);cell invasion(+);epithelial to mesenchymal transition(+); PMID 28983895
- KLF2 (KLF transcription factor 2): Prostate cancer, HIF-1alpha/Notch-1 signaling pathway(+);cell proliferation(+);apoptosis process(-); PMID 30609158
- LATS1 (large tumor suppressor kinase 1): Non-small cell lung cancer, cell proliferation(+);cell invasion(+); PMID 29286919
- PTEN (phosphatase and tensin homolog): Cervical cancer, cell proliferation(+);cell migration(+);cell invasion(+);apoptosis process(-); PMID 32176622
- YAP1 (Yes1 associated transcriptional regulator): Non-small cell lung cancer, cell proliferation(+);cell invasion(+); PMID 29286919

Targets, other relation (1):
- ATF1 (activating transcription factor 1): Hepatocellular carcinoma, interact with protein, tumorigenesis(+); PMID 28772210
